Wolfram-like syndrome ORPHA:411590
Homo sapiens, Enrichr library Orphanet Augmented 2021

Set type: genes associated with a disease
Resource: http://www.orphadata.org/

Genes (101):
- ADCY6 (adenylate cyclase 6)
- AGRN (agrin)
- AMOTL2 (angiomotin like 2)
- APP (amyloid beta precursor protein)
- ARHGAP39 (Rho GTPase activating protein 39)
- ARHGEF17 (Rho guanine nucleotide exchange factor 17)
- B4GALT2 (beta-1,4-galactosyltransferase 2)
- B4GAT1 (beta-1,4-glucuronyltransferase 1)
- BCAR1 (BCAR1 scaffold protein, Cas family member)
- BOK (BCL2 family apoptosis regulator BOK)
- CAP2 (cyclase associated actin cytoskeleton regulatory protein 2)
- CASKIN2 (CASK interacting protein 2)
- CCN1 (cellular communication network factor 1)
- CCND1 (cyclin D1)
- CD276 (CD276 molecule)
- CDC42BPB (CDC42 binding protein kinase beta)
- CDR2L (cerebellar degeneration related protein 2 like)
- CEP170B (centrosomal protein 170B)
- CHPF (chondroitin polymerizing factor)
- CNOT12 (CCR4-NOT transcription complex subunit 12)
- COL6A1 (collagen type VI alpha 1 chain)
- CPE (carboxypeptidase E)
- DAB2IP (DAB2 interacting protein)
- DAG1 (dystroglycan 1)
- DDAH1 (dimethylarginine dimethylaminohydrolase 1)
- DDR1 (discoidin domain receptor tyrosine kinase 1)
- DIP2C (DIP2 acetate--CoA ligase C (putative))
- DOCK1 (dedicator of cytokinesis 1)
- EGFR (epidermal growth factor receptor)
- EPB41L1 (erythrocyte membrane protein band 4.1 like 1)
- EPHA2 (EPH receptor A2)
- EPN2 (epsin 2)
- ERRFI1 (ERBB receptor feedback inhibitor 1)
- FKBP10 (FKBP prolyl isomerase 10)
- FKBP9 (FKBP prolyl isomerase 9)
- GIPC1 (GIPC PDZ domain containing family member 1)
- GLIS2 (GLIS family zinc finger 2)
- GNA11 (G protein subunit alpha 11)
- GNG12 (G protein subunit gamma 12)
- GPC1 (glypican 1)
- HSPA12A (heat shock protein family A (Hsp70) member 12A)
- HSPB8 (heat shock protein family B (small) member 8)
- HTRA1 (HtrA serine peptidase 1)
- KIAA1217 (KIAA1217)
- KIF1C (kinesin family member 1C)
- LAMA5 (laminin subunit alpha 5)
- LAMB2 (laminin subunit beta 2)
- LARP6 (La ribonucleoprotein 6, translational regulator)
- LRIG3 (leucine rich repeats and immunoglobulin like domains 3)
- MAP4 (microtubule associated protein 4)
- MMP15 (matrix metallopeptidase 15)
- MOCS1 (molybdenum cofactor synthesis 1)
- MTSS2 (MTSS I-BAR domain containing 2)
- MYO1C (myosin IC)
- NAV2 (neuron navigator 2)
- NFE2L1 (NFE2 like bZIP transcription factor 1)
- NHERF2 (NHERF family PDZ scaffold protein 2)
- NLGN2 (neuroligin 2)
- NR2F6 (nuclear receptor subfamily 2 group F member 6)
- NRSN2 (neurensin 2)
- NUAK1 (NUAK family kinase 1)
- PACSIN3 (protein kinase C and casein kinase substrate in neurons 3)
- PARVA (parvin alpha)
- PCGF2 (polycomb group ring finger 2)
- PFN2 (profilin 2)
- PLEKHG5 (pleckstrin homology and RhoGEF domain containing G5)
- PLXNA1 (plexin A1)
- PLXNB1 (plexin B1)
- PTPN21 (protein tyrosine phosphatase non-receptor type 21)
- PTPRF (protein tyrosine phosphatase receptor type F)
- PTPRK (protein tyrosine phosphatase receptor type K)
- PTPRU (protein tyrosine phosphatase receptor type U)
- RAB11FIP5 (RAB11 family interacting protein 5)
- RBFOX2 (RNA binding fox-1 homolog 2)
- RGMB (repulsive guidance molecule BMP co-receptor b)
- RHBDF1 (rhomboid 5 homolog 1)
- RND3 (Rho family GTPase 3)
- RTKN (rhotekin)
- S100A16 (S100 calcium binding protein A16)
- SCARA3 (scavenger receptor class A member 3)
- SEPTIN10 (septin 10)
- SEZ6L2 (seizure related 6 homolog like 2)
- SH3BP4 (SH3 domain binding protein 4)
- SH3PXD2B (SH3 and PX domains 2B)
- SIX5 (SIX homeobox 5)
- SMARCA1 (SNF2 related chromatin remodeling ATPase 1)
- SNX7 (sorting nexin 7)
- SOX9 (SRY-box transcription factor 9)
- STARD13 (StAR related lipid transfer domain containing 13)
- SYDE1 (synapse defective Rho GTPase activating protein 1)
- TBC1D16 (TBC1 domain family member 16)
- TEAD1 (TEA domain transcription factor 1)
- TMEM54 (transmembrane protein 54)
- TSPAN9 (tetraspanin 9)
- UNC13B (unc-13 homolog B)
- VWA1 (von Willebrand factor A domain containing 1)
- WFS1 (wolframin ER transmembrane glycoprotein)
- YAP1 (Yes1 associated transcriptional regulator)
- ZDHHC9 (zDHHC palmitoyltransferase 9)
- ZNF205 (zinc finger protein 205)
- ZNF358 (zinc finger protein 358)
